Organism: Saccharomyces cerevisiae S288C
Source: Alliance of Genome Resources disease annotations
Evidence codes: IEA electronic annotation

Associated genes (2):
- MSG5 (tyrosine/serine/threonine protein phosphatase MSG5): implicated via orthology, IEA based on puc (Dme)
- SDP1 (mitogen-activated protein kinase tyrosine protein phosphatase SDP1): implicated via orthology, IEA based on puc (Dme)

Disease: juvenile polyposis syndrome
A gastrointestinal system disease that is characterized by predisposition to hamartomatous benign polyps in the gastrointestinal tract, specifically in the stomach, small intestine, colon, and rectum.
Identifier: DOID:0050787
Synonyms: BMPR1A-related juvenile polyposis; familial polyposis of entire gastrointestinal tract; GENERALIZED JUVENILE POLYPOSIS/JUVENILE POLYPOSIS COLI; JIP; JPS; juvenile intestinal polyposis
Parent terms: is a autosomal dominant disease; is a Cronkhite-Canada syndrome; is a Hereditary Neoplastic Syndromes
